Disease: cutis laxa, autosomal recessive, type 1d
Species: Homo sapiens
Database: GenCC gene-disease validity submissions
Identifier: MONDO:0958335

Genes (1):
- EFEMP1 (EGF-like fibulin extracellular matrix protein 1): moderate (autosomal recessive, Ambry Genetics)
